# GO0055038 recycling endosome membrane

Organism: Mus musculus
Source: miEAA, miRWalk GO mature

microRNAs (19):
mmu-miR-122-5p, mmu-let-7b-5p, mmu-miR-324-3p, mmu-miR-17-5p, mmu-miR-26a-5p, mmu-miR-223-3p, mmu-miR-9-5p, mmu-miR-181b-5p, mmu-miR-425-5p, mmu-miR-181a-5p, mmu-miR-19b-3p, mmu-miR-190a-5p, mmu-miR-124-3p, mmu-miR-149-5p, mmu-miR-34b-5p, mmu-miR-136-5p, mmu-miR-340-5p, mmu-miR-7b-5p, mmu-miR-301b-3p
